# cellular response to oxygen-glucose deprivation

Organism: Homo sapiens
Source: Gene Ontology annotations
Aspect: biological process
Evidence codes: IEA electronic annotation

Any process that results in a change in state or activity of a cell (in terms of movement, secretion, enzyme production, gene expression, etc.) as a result of the deprivation of oxygen and glucose.

Genes annotated directly: involved in, IEA (4):
DRAM1, MAP1LC3A, BECN1, INHBA

Identifier: GO:0090650
Synonyms: cellular response to OGD
Parent terms: is a cellular response to nutrient levels; is a cellular response to decreased oxygen levels; is a response to oxygen-glucose deprivation
